# Tongue Neoplasms

Organism: Rattus norvegicus
Source: Alliance of Genome Resources disease annotations
Evidence codes: IEA electronic annotation

Tumors or cancer of the TONGUE.

Associated genes (3):
- Fgfr3 (fibroblast growth factor receptor 3): marker via orthology, IEA based on FGFR3 (Hsa)
- Mir155 (microRNA 155): marker via orthology, IEA based on MIR155 (Hsa)
- Rictor (RPTOR independent companion of MTOR, complex 2): marker via orthology, IEA based on RICTOR (Hsa)

Further genes annotated to more specific terms (45):
- Ada (adenosine deaminase)
- Adipoq (adiponectin, C1Q and collagen domain containing)
- Bcl2 (BCL2, apoptosis regulator)
- Birc2 (baculoviral IAP repeat-containing 2)
- Brinp3 (BMP/retinoic acid inducible neural specific 3)
- Bub1b (BUB1 mitotic checkpoint serine/threonine kinase B)
- Cav2 (caveolin 2)
- Ccnd1 (cyclin D1)
- Cdkn1a (cyclin-dependent kinase inhibitor 1A)
- Erbb3 (erb-b2 receptor tyrosine kinase 3)
- Erbb4 (erb-b2 receptor tyrosine kinase 4)
- Fancb (FA complementation group B)
- Fancc (FA complementation group C)
- Fancf (FA complementation group F)
- Fancg (FA complementation group G)
- Fanci (FA complementation group I)
- Fancl (FA complementation group L)
- Fancm (FA complementation group M)
- Fos (Fos proto-oncogene, AP-1 transcription factor subunit)
- Fosb (FosB proto-oncogene, AP-1 transcription factor subunit)
- Fosl1 (FOS like 1, AP-1 transcription factor subunit)
- Fosl2 (FOS like 2, AP-1 transcription factor subunit)
- Fubp1 (far upstream element binding protein 1)
- Gja1 (gap junction protein, alpha 1)
- Hgf (hepatocyte growth factor)
- Ifng (interferon gamma)
- Il10 (interleukin 10)
- Il1rl1 (interleukin 1 receptor-like 1)
- Il2 (interleukin 2)
- Il33 (interleukin 33)
- Jak3 (Janus kinase 3)
- Jun (Jun proto-oncogene, AP-1 transcription factor subunit)
- Junb (JunB proto-oncogene, AP-1 transcription factor subunit)
- Jund (JunD proto-oncogene, AP-1 transcription factor subunit)
- Map2k4 (mitogen activated protein kinase kinase 4)
- Met (MET proto-oncogene, receptor tyrosine kinase)
- Mmp9 (matrix metallopeptidase 9)
- Mtus1 (microtubule associated scaffold protein 1)
- Slc1a5 (solute carrier family 1 member 5)
- Slc3a2 (solute carrier family 3 member 2)
- Slc7a11 (solute carrier family 7 member 11)
- Slc7a5 (solute carrier family 7 member 5)
- Sox2 (SRY-box transcription factor 2)
- Tp53 (tumor protein p53)
- Wdpcp (WD repeat containing planar cell polarity effector)

Identifier: DOID:9005873
Synonyms: tongue neoplasm; tongue neoplasms
Parent terms: is a tongue disease; is a Mouth Neoplasms
Child terms with annotated genes: congenital heart defects, hamartomas of tongue, and polysyndactyly (1); tongue cancer (44)
